Organism: Mus musculus
Source: MSigDB 2026.2.Mm, GO cellular component

Members (1123):
Aar2, Arfgef1, Cd2bp2, Clns1a, Ddx20, Ddx23, Ddx39b, Eftud2, Fmr1, Gemin2, Gemin4, Gemin5, Gemin6, Gemin7, Gemin8, Gm22004, Gm22005, Gm22013, Gm22019, Gm22021, Gm22031, Gm22042, Gm22043, Gm22044, Gm22045,
Gm22054, Gm22055, Gm22056, Gm22057, Gm22060, Gm22061, Gm22062, Gm22063, Gm22067, Gm22069, Gm22070, Gm22073, Gm22078, Gm22079, Gm22082, Gm22085, Gm22087, Gm22089, Gm22090, Gm22105, Gm22106, Gm22107, Gm22113, Gm22114, Gm22116,
Gm22122, Gm22126, Gm22127, Gm22129, Gm22139, Gm22140, Gm22145, Gm22148, Gm22155, Gm22157, Gm22165, Gm22169, Gm22177, Gm22208, Gm22212, Gm22215, Gm22220, Gm22221, Gm22226, Gm22229, Gm22236, Gm22245, Gm22248, Gm22249, Gm22251,
Gm22259, Gm22260, Gm22263, Gm22264, Gm22265, Gm22279, Gm22281, Gm22283, Gm22286, Gm22287, Gm22290, Gm22294, Gm22296, Gm22297, Gm22301, Gm22302, Gm22305, Gm22306, Gm22307, Gm22308, Gm22317, Gm22321, Gm22333, Gm22335, Gm22336,
Gm22345, Gm22350, Gm22351, Gm22359, Gm22361, Gm22364, Gm22365, Gm22378, Gm22381, Gm22392, Gm22418, Gm22421, Gm22423, Gm22443, Gm22444, Gm22446, Gm22448, Gm22450, Gm22451, Gm22452, Gm22454, Gm22456, Gm22458, Gm22472, Gm22474,
Gm22476, Gm22479, Gm22491, Gm22500, Gm22502, Gm22503, Gm22507, Gm22509, Gm22513, Gm22523, Gm22534, Gm22540, Gm22542, Gm22543, Gm22549, Gm22550, Gm22557, Gm22572, Gm22573, Gm22575, Gm22576, Gm22577, Gm22578, Gm22583, Gm22591,
Gm22593, Gm22597, Gm22605, Gm22606, Gm22608, Gm22618, Gm22621, Gm22623, Gm22628, Gm22633, Gm22638, Gm22645, Gm22654, Gm22656, Gm22658, Gm22663, Gm22675, Gm22681, Gm22685, Gm22686, Gm22699, Gm22708, Gm22713, Gm22716, Gm22717,
Gm22720, Gm22733, Gm22738, Gm22739, Gm22740, Gm22741, Gm22746, Gm22747, Gm22749, Gm22753, Gm22764, Gm22766, Gm22769, Gm22779, Gm22783, Gm22805, Gm22808, Gm22809, Gm22810, Gm22818, Gm22826, Gm22827, Gm22828, Gm22829, Gm22845,
Gm22847, Gm22866, Gm22868, Gm22880, Gm22883, Gm22885, Gm22886, Gm22887, Gm22911, Gm22929, Gm22935, Gm22945, Gm22950, Gm22951, Gm22956, Gm22958, Gm22960, Gm22965, Gm22969, Gm22970, Gm22971, Gm22973, Gm22974, Gm22975, Gm22977,
Gm22978, Gm22979, Gm22984, Gm22985, Gm22995, Gm22997, Gm23000, Gm23002, Gm23003, Gm23013, Gm23021, Gm23022, Gm23025, Gm23031, Gm23032, Gm23035, Gm23038, Gm23039, Gm23040, Gm23041, Gm23042, Gm23044, Gm23050, Gm23054, Gm23055,
Gm23056, Gm23057, Gm23058, Gm23059, Gm23080, Gm23093, Gm23095, Gm23096, Gm23097, Gm23099, Gm23100, Gm23101, Gm23102, Gm23103, Gm23104, Gm23109, Gm23111, Gm23113, Gm23116, Gm23117, Gm23118, Gm23124, Gm23125, Gm23137, Gm23138,
Gm23140, Gm23142, Gm23143, Gm23144, Gm23148, Gm23151, Gm23167, Gm23169, Gm23185, Gm23186, Gm23191, Gm23194, Gm23196, Gm23199, Gm23203, Gm23205, Gm23206, Gm23207, Gm23210, Gm23214, Gm23216, Gm23219, Gm23226, Gm23229, Gm23230,
Gm23231, Gm23238, Gm23239, Gm23240, Gm23241, Gm23242, Gm23244, Gm23247, Gm23248, Gm23249, Gm23258, Gm23260, Gm23264, Gm23269, Gm23275, Gm23287, Gm23293, Gm23294, Gm23298, Gm23302, Gm23303, Gm23308, Gm23312, Gm23316, Gm23318,
Gm23322, Gm23326, Gm23330, Gm23331, Gm23336, Gm23337, Gm23341, Gm23345, Gm23349, Gm23350, Gm23354, Gm23355, Gm23369, Gm23376, Gm23378, Gm23379, Gm23390, Gm23402, Gm23405, Gm23407, Gm23410, Gm23412, Gm23421, Gm23422, Gm23423,
Gm23428, Gm23429, Gm23431, Gm23434, Gm23435, Gm23441, Gm23445, Gm23447, Gm23448, Gm23452, Gm23453, Gm23458, Gm23459, Gm23460, Gm23461, Gm23462, Gm23463, Gm23464, Gm23467, Gm23470, Gm23483, Gm23485, Gm23494, Gm23497, Gm23502,
Gm23503, Gm23506, Gm23507, Gm23509, Gm23510, Gm23511, Gm23515, Gm23516, Gm23517, Gm23518, Gm23520, Gm23523, Gm23535, Gm23538, Gm23540, Gm23545, Gm23567, Gm23570, Gm23573, Gm23579, Gm23585, Gm23610, Gm23614, Gm23622, Gm23623,
Gm23625, Gm23627, Gm23628, Gm23629, Gm23641, Gm23645, Gm23648, Gm23649, Gm23655, Gm23656, Gm23661, Gm23664, Gm23676, Gm23677, Gm23678, Gm23680, Gm23686, Gm23690, Gm23691, Gm23692, Gm23712, Gm23714, Gm23721, Gm23725, Gm23727,
Gm23730, Gm23731, Gm23733, Gm23735, Gm23737, Gm23738, Gm23741, Gm23744, Gm23754, Gm23788, Gm23790, Gm23792, Gm23793, Gm23794, Gm23796, Gm23805, Gm23814, Gm23815, Gm23817, Gm23819, Gm23838, Gm23845, Gm23846, Gm23847, Gm23848,
Gm23850, Gm23851, Gm23856, Gm23858, Gm23864, Gm23879, Gm23887, Gm23889, Gm23895, Gm23901, Gm23907, Gm23924, Gm23926, Gm23928, Gm23932, Gm23940, Gm23941, Gm23942, Gm23947, Gm23955, Gm23958, Gm23966, Gm23970, Gm23972, Gm23975,
Gm23977, Gm23980, Gm23981, Gm24002, Gm24003, Gm24004, Gm24018, Gm24030, Gm24032, Gm24035, Gm24036, Gm24037, Gm24038, Gm24041, Gm24042, Gm24043, Gm24046, Gm24056, Gm24086, Gm24097, Gm24099, Gm24116, Gm24121, Gm24126, Gm24128,
Gm24129, Gm24131, Gm24136, Gm24141, Gm24142, Gm24144, Gm24145, Gm24149, Gm24150, Gm24152, Gm24162, Gm24164, Gm24168, Gm24178, Gm24182, Gm24185, Gm24192, Gm24198, Gm24200, Gm24202, Gm24204, Gm24207, Gm24211, Gm24218, Gm24223,
Gm24234, Gm24251, Gm24254, Gm24256, Gm24259, Gm24261, Gm24263, Gm24265, Gm24267, Gm24268, Gm24274, Gm24283, Gm24285, Gm24291, Gm24292, Gm24296, Gm24304, Gm24311, Gm24316, Gm24317, Gm24319, Gm24340, Gm24356, Gm24374, Gm24378,
Gm24381, Gm24382, Gm24384, Gm24388, Gm24392, Gm24393, Gm24399, Gm24400, Gm24405, Gm24407, Gm24409, Gm24410, Gm24414, Gm24415, Gm24423, Gm24430, Gm24435, Gm24437, Gm24445, Gm24446, Gm24448, Gm24449, Gm24456, Gm24457, Gm24459,
Gm24461, Gm24464, Gm24465, Gm24468, Gm24481, Gm24490, Gm24491, Gm24492, Gm24497, Gm24499, Gm24502, Gm24504, Gm24508, Gm24517, Gm24521, Gm24522, Gm24524, Gm24525, Gm24526, Gm24527, Gm24535, Gm24536, Gm24537, Gm24538, Gm24546,
Gm24547, Gm24552, Gm24565, Gm24569, Gm24582, Gm24592, Gm24593, Gm24596, Gm24611, Gm24612, Gm24614, Gm24621, Gm24622, Gm24623, Gm24624, Gm24626, Gm24630, Gm24631, Gm24635, Gm24646, Gm24651, Gm24655, Gm24661, Gm24666, Gm24667,
Gm24668, Gm24669, Gm24671, Gm24674, Gm24676, Gm24678, Gm24686, Gm24691, Gm24695, Gm24697, Gm24701, Gm24704, Gm24707, Gm24708, Gm24716, Gm24725, Gm24735, Gm24737, Gm24750, Gm24754, Gm24762, Gm24763, Gm24764, Gm24765, Gm24775,
Gm24788, Gm24796, Gm24797, Gm24805, Gm24817, Gm24831, Gm24833, Gm24836, Gm24839, Gm24840, Gm24846, Gm24848, Gm24851, Gm24856, Gm24861, Gm24863, Gm24867, Gm24870, Gm24871, Gm24875, Gm24878, Gm24887, Gm24890, Gm24892, Gm24897,
Gm24901, Gm24905, Gm24917, Gm24919, Gm24921, Gm24922, Gm24924, Gm24925, Gm24927, Gm24928, Gm24929, Gm24940, Gm24947, Gm24965, Gm24968, Gm24977, Gm25004, Gm25005, Gm25006, Gm25007, Gm25008, Gm25014, Gm25020, Gm25023, Gm25024,
Gm25039, Gm25045, Gm25047, Gm25052, Gm25054, Gm25061, Gm25078, Gm25080, Gm25081, Gm25097, Gm25099, Gm25101, Gm25102, Gm25104, Gm25106, Gm25112, Gm25115, Gm25124, Gm25126, Gm25130, Gm25131, Gm25132, Gm25134, Gm25135, Gm25137,
Gm25140, Gm25141, Gm25142, Gm25143, Gm25147, Gm25160, Gm25163, Gm25176, Gm25177, Gm25179, Gm25184, Gm25186, Gm25189, Gm25199, Gm25201, Gm25202, Gm25204, Gm25205, Gm25207, Gm25217, Gm25235, Gm25245, Gm25253, Gm25257, Gm25258,
Gm25259, Gm25260, Gm25268, Gm25269, Gm25270, Gm25279, Gm25280, Gm25284, Gm25289, Gm25294, Gm25308, Gm25309, Gm25312, Gm25313, Gm25321, Gm25322, Gm25323, Gm25326, Gm25327, Gm25328, Gm25332, Gm25335, Gm25337, Gm25338, Gm25354,
Gm25360, Gm25362, Gm25364, Gm25380, Gm25384, Gm25390, Gm25401, Gm25411, Gm25412, Gm25414, Gm25416, Gm25421, Gm25425, Gm25431, Gm25450, Gm25453, Gm25457, Gm25464, Gm25473, Gm25475, Gm25481, Gm25482, Gm25489, Gm25494, Gm25512,
Gm25513, Gm25514, Gm25515, Gm25516, Gm25518, Gm25521, Gm25522, Gm25524, Gm25525, Gm25538, Gm25541, Gm25542, Gm25549, Gm25552, Gm25558, Gm25560, Gm25563, Gm25565, Gm25572, Gm25577, Gm25578, Gm25579, Gm25581, Gm25587, Gm25589,
Gm25596, Gm25598, Gm25599, Gm25600, Gm25609, Gm25618, Gm25619, Gm25622, Gm25623, Gm25626, Gm25627, Gm25628, Gm25629, Gm25630, Gm25633, Gm25634, Gm25637, Gm25644, Gm25650, Gm25652, Gm25657, Gm25670, Gm25672, Gm25681, Gm25682,
Gm25684, Gm25696, Gm25698, Gm25699, Gm25703, Gm25704, Gm25705, Gm25716, Gm25718, Gm25721, Gm25728, Gm25730, Gm25739, Gm25740, Gm25755, Gm25768, Gm25781, Gm25783, Gm25784, Gm25785, Gm25792, Gm25793, Gm25794, Gm25796, Gm25797,
Gm25798, Gm25799, Gm25801, Gm25805, Gm25806, Gm25810, Gm25811, Gm25812, Gm25813, Gm25814, Gm25815, Gm25818, Gm25819, Gm25827, Gm25828, Gm25831, Gm25834, Gm25851, Gm25867, Gm25873, Gm25875, Gm25879, Gm25881, Gm25886, Gm25887,
Gm25895, Gm25897, Gm25898, Gm25899, Gm25903, Gm25918, Gm25924, Gm25926, Gm25929, Gm25930, Gm25935, Gm25937, Gm25938, Gm25939, Gm25964, Gm25968, Gm25982, Gm25985, Gm25987, Gm25995, Gm26000, Gm26002, Gm26007, Gm26008, Gm26011,
Gm26017, Gm26020, Gm26022, Gm26038, Gm26044, Gm26046, Gm26049, Gm26054, Gm26055, Gm26056, Gm26057, Gm26061, Gm26062, Gm26063, Gm26064, Gm26065, Gm26066, Gm26071, Gm26072, Gm26076, Gm26084, Gm26091, Gm26099, Gm26101, Gm26104,
Gm26105, Gm26107, Gm26108, Gm26110, Gm26111, Gm26121, Gm26122, Gm26125, Gm26126, Gm26127, Gm26128, Gm26129, Gm26131, Gm26133, Gm26138, Gm26139, Gm26143, Gm26146, Gm26150, Gm26159, Gm26164, Gm26166, Gm26176, Gm26177, Gm26178,
Gm26180, Gm26181, Gm26187, Gm26189, Gm26203, Gm26204, Gm26206, Gm26207, Gm26214, Gm26226, Gm26227, Gm26228, Gm26239, Gm26240, Gm26244, Gm26245, Gm26249, Gm26253, Gm26254, Gm26255, Gm26256, Gm26257, Gm26263, Gm26264, Gm26271,
Gm26279, Gm26285, Gm26312, Gm26314, Gm26316, Gm26325, Gm26327, Gm26328, Gm26331, Gm26335, Gm26357, Gm26359, Gm26361, Gm26369, Gm26371, Gm26373, Gm26375, Gm26378, Gm26402, Gm26403, Gm26411, Gm26420, Gm26424, Gm26425, Gm26430,
Gm26435, Gm26437, Gm26439, Gm26441, Gm26442, Gm26446, Gm26449, Gm26454, Gm26468, Gm26473, Gm26478, Gm26479, Gm26485, Gm26487, Gm26497, Gm26500, Gm26501, Gm26505, Gm27449, Hexim1, Htatsf1, Larp7, Lsm1, Lsm10, Lsm11,
Lsm2, Lsm3, Lsm4, Lsm5, Lsm6, Lsm7, Lsm8, Luc7l, Luc7l2, Luc7l3, Mepce, Naa12, Nolc1, Pdcd7, Phf5a, Ppih, Prpf18, Prpf3, Prpf31, Prpf39, Prpf4, Prpf40a, Prpf40b, Prpf6, Prpf8,
Rbm42, Rbmx2, Rnpc3, Rnu11, Rnu12, Rnu5g, Sart1, Sart3, Sf3a1, Sf3a2, Sf3a3, Sf3b1, Sf3b2, Sf3b3, Sf3b4, Sf3b5, Sf3b6, Slu7, Smn1, Snrnp200, Snrnp25, Snrnp27, Snrnp35, Snrnp40, Snrnp48,
Snrnp70, Snrpa, Snrpa1, Snrpb, Snrpb2, Snrpc, Snrpd1, Snrpd2, Snrpd3, Snrpe, Snrpf, Snrpg, Snrpn, Snu13, Strap, Tssc4, Txnl4b, U2surp, Usp39, Zcrb1, Zmat2, Zmat5, Zrsr2

Gene set: GOCC_SM_LIKE_PROTEIN_FAMILY_COMPLEX
Sm-like protein family complex
Exact source: GO:0120114
